# Systemic lupus erythematosus

Organism: Homo sapiens
Source: Enrichr library Jensen DISEASES
Set type: genes associated with a disease
Resource: http://diseases.jensenlab.org/

Genes (83):
- AFF1 (ALF transcription elongation factor 1)
- APOBEC4 (apolipoprotein B mRNA editing enzyme catalytic polypeptide like 4)
- ARID5B (AT-rich interaction domain 5B)
- ATF6B (activating transcription factor 6 beta)
- ATG5 (autophagy related 5)
- BACH2 (BACH transcriptional regulator 2)
- BANK1 (B cell scaffold protein with ankyrin repeats 1)
- BLK (BLK proto-oncogene, Src family tyrosine kinase)
- BLTP3A (bridge-like lipid transfer protein family member 3A)
- CD80 (CD80 molecule)
- CDKN1B (cyclin dependent kinase inhibitor 1B)
- CFB (complement factor B)
- CLEC16A (C-type lectin domain containing 16A)
- COL25A1 (collagen type XXV alpha 1 chain)
- CREBL2 (cAMP responsive element binding protein like 2)
- DDA1 (DET1 and DDB1 associated 1)
- DRAM1 (DNA damage regulated autophagy modulator 1)
- ELF1 (E74 like ETS transcription factor 1)
- ETS1 (ETS proto-oncogene 1, transcription factor)
- F8WER4
- FAM167A-AS1 (FAM167A antisense RNA 1)
- FCGR2A (Fc gamma receptor IIa)
- GHR (growth hormone receptor)
- GPR19 (G protein-coupled receptor 19)
- HLA-DQA1 (major histocompatibility complex, class II, DQ alpha 1)
- HLA-DQA2 (major histocompatibility complex, class II, DQ alpha 2)
- HLA-DQB1 (major histocompatibility complex, class II, DQ beta 1)
- HLA-DQB2 (major histocompatibility complex, class II, DQ beta 2)
- HLA-DRA (major histocompatibility complex, class II, DR alpha)
- HLA-DRB1 (major histocompatibility complex, class II, DR beta 1)
- ICA1 (islet cell autoantigen 1)
- IKZF1 (IKAROS family zinc finger 1)
- IL10 (interleukin 10)
- IRF5 (interferon regulatory factor 5)
- ITGAM (integrin subunit alpha M)
- ITGAX (integrin subunit alpha X)
- JAZF1 (JAZF zinc finger 1)
- LAMC2 (laminin subunit gamma 2)
- LEF1 (lymphoid enhancer binding factor 1)
- LRRC18 (leucine rich repeat containing 18)
- LYST (lysosomal trafficking regulator)
- MICAL3 (microtubule associated monooxygenase, calponin and LIM domain containing 3)
- MSH5 (mutS homolog 5)
- NAALADL2 (N-acetylated alpha-linked acidic dipeptidase like 2)
- NEGR1 (neuronal growth regulator 1)
- NMNAT2 (nicotinamide nucleotide adenylyltransferase 2)
- NOTCH4 (notch receptor 4)
- NRXN1 (neurexin 1)
- NTNG2 (netrin G2)
- OR4A15 (olfactory receptor family 4 subfamily A member 15)
- OSBPL8 (oxysterol binding protein like 8)
- PDHX (pyruvate dehydrogenase complex component X)
- PHRF1 (PHD and ring finger domains 1)
- PRDM1 (PR/SET domain 1)
- PRR14 (proline rich 14)
- PTPN22 (protein tyrosine phosphatase non-receptor type 22)
- PTTG1 (PTTG1 regulator of sister chromatid separation, securin)
- PXK (PX domain containing serine/threonine kinase like)
- RASGRP3 (RAS guanyl releasing protein 3)
- RGL1 (ral guanine nucleotide dissociation stimulator like 1)
- SCN10A (sodium voltage-gated channel alpha subunit 10)
- SCUBE1 (signal peptide, CUB domain and EGF like domain containing 1)
- SEZ6L2 (seizure related 6 homolog like 2)
- SLC15A4 (solute carrier family 15 member 4)
- SLC1A7 (solute carrier family 1 member 7)
- SLC29A3 (solute carrier family 29 member 3)
- SLC7A11 (solute carrier family 7 member 11)
- STAT4 (signal transducer and activator of transcription 4)
- TBL1XR1 (TBL1X/Y related 1)
- TET3 (tet methylcytosine dioxygenase 3)
- TMC2 (transmembrane channel like 2)
- TNFAIP3 (TNF alpha induced protein 3)
- TNFSF4 (TNF superfamily member 4)
- TNIP1 (TNFAIP3 interacting protein 1)
- TNKS (tankyrase)
- TNXB (tenascin XB)
- TOP3B (DNA topoisomerase III beta)
- TREH (trehalase)
- TSBP1 (testis expressed basic protein 1)
- UBE2L3 (ubiquitin conjugating enzyme E2 L3)
- WDFY4 (WDFY family member 4)
- XKR6 (XK related 6)
- ZNF689 (zinc finger protein 689)
